Organism: Drosophila melanogaster
Source: Alliance of Genome Resources curated wild-type expression

Genes expressed here (40):
- CG18473 (uncharacterized protein): (embryonic stage 14, RNA in situ); (embryonic stage 16, RNA in situ); 2 more
- MSBP (membrane steroid binding protein): (embryonic stage 16, RNA in situ); (embryonic stage 15, RNA in situ); 2 more
- svp (seven up): (embryonic stage 15, in situ reporter) PMID:11404079
- Cyp6g2 (Cytochrome P450 6g2): (third instar larval stage, RNA in situ) PMID:19289821; (embryonic stage 13, RNA in situ) PMID:19289821; 3 more
- Lsd-1 (Lipid storage droplet-1): (embryonic stage 15, RNA in situ); (embryonic stage 14, RNA in situ); 2 more
- Met (Methoprene-tolerant): (late third instar larval stage, in situ reporter) PMID:28522854; (prepupal stage P1, in situ reporter) PMID:28522854; 9 more
- tok (tolkin): (embryonic stage 16, RNA in situ); (embryonic stage 14, RNA in situ); 3 more
- Gprk2 (G protein-coupled receptor kinase 2): (larval stage, immunohistochemistry) PMID:9217001
- Ldsdh1 (Lipid droplet subset dehydrogenase 1): (embryonic stage 14, RNA in situ); (embryonic stage 16, RNA in situ); 2 more
- Atet (ABC transporter expressed in trachea): (embryonic stage 13, RNA in situ); (embryonic stage 14, RNA in situ); 2 more
- jdp (jdp): (embryonic stage 13, RNA in situ); (embryonic stage 14, RNA in situ); 2 more
- Prx2 (Peroxiredoxin 2): (embryonic stage 15, RNA in situ); (embryonic stage 14, RNA in situ); 2 more
- jhamt (juvenile hormone acid methyltransferase): (embryonic stage 17, RNA in situ) PMID:18549957; (wandering third instar larval stage, RT-PCR) PMID:21558376; 2 more
- SREBP (Sterol regulatory element binding protein): (wandering third instar larval stage, in situ reporter) PMID:16753579
- GrlHz (Gustatory receptor-like Holozoa): (embryonic stage 15, RNA in situ); (embryonic stage 14, RNA in situ); 2 more
- Sdc (Syndecan): (embryonic stage 13, RNA in situ); (embryonic stage 16, RNA in situ); 2 more
- CG11723 (uncharacterized protein): (embryonic stage 16, RNA in situ); (embryonic stage 14, RNA in situ); 2 more
- Ac76E (Adenylyl cyclase 76E): (third instar larval stage, RNA in situ) PMID:19651894
- Sur (Sulfonylurea receptor): (third instar larval stage, RNA in situ) PMID:15372035
- Pbgs (Porphobilinogen synthase): (embryonic stage 14, RNA in situ); (embryonic stage 13, RNA in situ); 2 more
- CG8888 (uncharacterized protein): (embryonic stage 15, RNA in situ); (embryonic stage 13, RNA in situ); 2 more
- CG5532 (uncharacterized protein): (embryonic stage 15, RNA in situ); (embryonic stage 14, RNA in situ); 2 more
- Ipp (Inositol polyphosphate 1-phosphatase): (embryonic stage 14, RNA in situ); (embryonic stage 13, RNA in situ); 2 more
- phtm (phantom): (embryonic stage 14, RNA in situ); (embryonic stage 13, RNA in situ); 2 more
- Treh (Trehalase): (embryonic stage 14, RNA in situ); (embryonic stage 13, RNA in situ); 2 more
- SCaMC (Short Calcium-binding Mitochondrial Carrier): (first instar larval stage, in situ reporter); (third instar larval stage, RNA in situ); 3 more
- fus (fusilli): (embryonic stage 16, RNA in situ); (embryonic stage 14, RNA in situ); 2 more
- Pkg21D (Protein kinase, cGMP-dependent at 21D): (embryonic stage 15, RNA in situ); (embryonic stage 13, RNA in situ); 2 more
- Cyt-b5 (Cytochrome b5): (embryonic stage 15, RNA in situ); (embryonic stage 16, RNA in situ); 2 more
- vkg (viking): (third instar larval stage, in situ reporter) PMID:9584098; (second instar larval stage, in situ reporter) PMID:9584098
- CG13186 (uncharacterized protein): (embryonic stage 15, RNA in situ); (embryonic stage 13, RNA in situ); 2 more
- Drat (Death resistor Adh domain containing target): (embryonic stage 16, RNA in situ); (embryonic stage 15, RNA in situ); 2 more
- gce (germ cell-expressed bHLH-PAS): (second instar larval stage, in situ reporter) PMID:28522854; (late third instar larval stage, in situ reporter) PMID:28522854; 9 more
- bond (james bond): (embryonic stage 15, RNA in situ); (embryonic stage 13, RNA in situ); 2 more
- milt (milton): (embryonic stage 15, RNA in situ); (embryonic stage 13, RNA in situ); 2 more
- Reg-5 (Rhythmically expressed gene 5): (embryonic stage 14, RNA in situ); (embryonic stage 13, RNA in situ); 2 more
- Rbp6 (RNA-binding protein 6): (embryonic stage 13, RNA in situ); (embryonic stage 14, RNA in situ); 2 more
- CG10527 (uncharacterized protein): (larval stage, immunohistochemistry) PMID:20833126
- Cam (Calmodulin): (larval stage, in situ reporter) PMID:9584098
- Tep2 (Thioester-containing protein 2): (embryonic stage 13, RNA in situ); (embryonic stage 16, RNA in situ); 2 more

Structure: embryonic/larval corpus allatum
Neurohemal organ found medially in the anterodorsal part of the larval ring gland, surrounded by cells of the prothoracic gland (Dai and Gilbert, 1991; de Velasco et al., 2004). It is composed of smaller cells than the prothoracic gland (Dai and Gilbert, 1991). It produces juvenile hormone (Dai and Gilbert, 1991; Hartenstein, 1993).
Identifier: FBbt:00001725
Synonyms: larval corpus allatum
Parent terms: is a corpus allatum; is a trunk mesoderm derivative; part of gnathal segment; part of larval retrocerebral complex
